Organism: Homo sapiens
Source: Harmonizome dataset CTD Gene-Chemical Interactions
Set type: chemical
Association: gene-chemical associations by manual literature curation
Measurement: association by literature curation

Genes (8):
APP CASP3 FGF9 FSHB HSD3B2 IGF1 POMC PSEN1

Gene set: trilostane
Link: http://ctdbase.org/detail.go?type=chem&acc=C009954
